Organism: Drosophila melanogaster
Source: FlyEnrichr library GO Cellular Component 2018
Set type: genes annotated to a Gene Ontology cellular component

Genes (24):
- alpha-Man-IIa (alpha-Mannosidase class II a)
- Arf1 (ADP ribosylation factor 1)
- ArfGAP1 (ADP-ribosylation factor GTPase activating protein 1)
- aux (auxilin)
- beta'COP (Coat Protein (coatomer) beta')
- brn (brainiac)
- CG31495 (uncharacterized protein)
- comt (comatose)
- fng (fringe)
- g (garnet)
- GM130 (Golgi matrix protein 130 kD)
- Gmap (Golgi microtubule-associated protein)
- Golgin84 (Golgin-84)
- Grasp65 (Grasp65)
- Lrrk (Leucine-rich repeat kinase)
- Nsf2 (N-ethylmaleimide-sensitive factor 2)
- p115 (p115)
- Pgant35A (Polypeptide N-acetylgalactosaminyltransferase 35A)
- Pgant9 (Polypeptide N-Acetylgalactosaminyltransferase 9)
- rod (rough deal)
- sau (sauron)
- Sec23 (Secretory 23)
- Sec31 (Secretory 31)
- Zw10 (Zeste-white 10)

Gene set: Golgi stack (GO:0005795)
